# GTP 3',8'-cyclase activity (GO:0061798)

Organism: Homo sapiens
Source: miEAA, GO Annotations indirect mature

microRNAs (1):
- hsa-miR-320a-3p
